GO0048487 beta tubulin binding
Rattus norvegicus, miEAA, miRWalk GO mature

microRNAs (1):
rno-miR-1-3p
